SSZ1
Saccharomyces cerevisiae, Enrichr library PPI Hub Proteins

Set type: proteins that physically interact with the named protein or belong to its complex
Resource: http://amp.pharm.mssm.edu/X2K

Genes (644):
AAP1, ABP1, ACE2, ACK1, ADD66, ADE3, ADH6, ADK2, ADR1, ADY3, AEP2, AFR1, AIM7, AKR2, ALG11, ALY1, ALY2, AMN1, APC1, APD1, ARA1, ARC40, ARG8, ARO3, ARP5,
ARP8, ARX1, ASC1, ASF2, ASK10, ASR1, ATG11, ATG2, ATP15, ATS1, AVO1, BAT2, BBC1, BBP1, BCH1, BDP1, BEM2, BLM10, BNA2, BNI4, BOI1, BOI2, BRE1, BRR2, BRX1,
BUD13, BUD14, BUD2, BUD21, BUD3, BUD32, BUD7, CAF130, CAF16, CAF4, CAJ1, CAT8, CBF2, CBK1, CCA1, CCL1, CCZ1, CDC14, CDC25, CDC3, CDC39, CDC4, CDC60, CDC73, CEX1,
CFT1, CFT2, CHC1, CHD1, CHL1, CHO2, CHS3, CHZ1, CIN8, CLA4, CLB1, CLD1, CNA1, COA3, COG4, COG6, COG8, COQ8, COS7, CPR2, CSH1, CSR2, CTF4, CTI6, CTK3,
CTR3, CWC21, CWH43, CYR1, CYS4, DBP10, DBP9, DCG1, DEG1, DGR2, DHH1, DIA2, DIN7, DIS3, DLD1, DLD3, DNF3, DPS1, DSL1, DUR3, EAF1, EBS1, ECM22, ECM29, ECM4,
ECM5, ECT1, EFB1, EFG1, EKI1, ELF1, ELM1, ENB1, END3, ERB1, ESA1, ESF2, ESP1, ESS1, ETR1, FAB1, FAR1, FAR3, FAR7, FMN1, FMT1, FOL1, FOX2, FPR1, FRS1,
FUN12, FUN30, FYV8, GAL11, GAL7, GBP2, GCD1, GCD11, GCN1, GCN20, GDE1, GEA2, GGC1, GIN4, GIP4, GIS2, GLN4, GLO1, GLO4, GLT1, GPB1, GSC2, GSP2, GTO1, GUP2,
GUS1, HAL1, HCA4, HDA3, HEM1, HER1, HFA1, HFM1, HHT1, HIR2, HIR3, HOF1, HOM2, HRB1, HRQ1, HRT3, HSC82, HSP78, HSP82, HTS1, HUL5, IBA57, IDP3, IES1, IES2,
IKI3, ILM1, ILS1, ILV1, IMG1, IMH1, IML1, INM1, INO80, INP51, IPI3, IQG1, IRC10, IRC19, IRC24, IRC3, IRE1, IRS4, IST3, ISW1, ISW2, ITC1, ITT1, JAC1, JJJ1,
JNM1, KAE1, KAR5, KEL3, KES1, KIN1, KIN2, KIN3, KIP2, KIP3, LAM1, LAP2, LAT1, LCB2, LIP2, LSC1, LSG1, LSM7, LYS12, LYS20, LYS4, LYS5, MAD1, MAK21, MAK31,
MBB1, MBP1, MCH1, MCM10, MCM3, MDJ1, MED4, MED7, MEF1, MEK1, MET12, MET18, MET22, MFM1, MGR3, MHP1, MIP6, MIS1, MKK2, MKS1, MLH1, MLH2, MLP1, MLP2, MNN1,
MNN2, MOT1, MRD1, MRE11, MRF1, MRP21, MRPL13, MRPL40, MRPS17, MRPS28, MRPS5, MSE1, MSH1, MSH6, MSN2, MSN4, MTC4, MUP1, MVP1, MXR1, NAB3, NAM7, NAM8, NAP1, NBP2,
NCS2, NDL1, NDT80, NGR1, NIP1, NIP100, NMD2, NOC2, NOP1, NOP14, NOT3, NRD1, NSE3, NSL1, NSR1, NTA1, NTE1, NUF2, NUM1, NUP159, NUP192, NUP2, OCT1, OM45, OSH2,
OSH3, OSM1, OSW1, OXP1, OYE2, PBA1, PCD1, PCL6, PCM1, PDI1, PDR3, PDS1, PDX1, PEP1, PEP3, PEP8, PET123, PET127, PET191, PEX10, PEX19, PFK26, PGA3, PGU1, PHD1,
PIG1, PIL1, PIM1, PKC1, PKR1, PLC1, PLN1, PMI40, POL2, POL3, POL32, PPG1, PRE10, PRE5, PRI1, PRP11, PRP3, PRP39, PRP43, PRP6, PRP8, PRR1, PRS2, PRS5, PRT1,
PSF2, PSP1, PST2, PSY2, PTK2, PUP1, PUS6, PWP2, RAD1, RAD16, RAD2, RAD33, RAD4, RAD52, RAD6, RAI1, RAP1, RAT1, RBG1, RCK1, RCO1, RCY1, RDH54, RED1, REE1,
REG1, RER2, RET1, REV3, REX2, RFA1, RGC1, RIB2, RIM8, RKM3, RKR1, RMA1, RMT2, RNH202, ROG1, ROK1, ROM2, ROT2, RPA49, RPB2, RPC19, RPC34, RPC37, RPC82, RPF2,
RPG1, RPL10, RPL11A, RPL12A, RPL15A, RPL15B, RPL1A, RPL20A, RPL27A, RPL28, RPL3, RPL38, RPL4B, RPL5, RPL6B, RPL7B, RPL8A, RPN1, RPP0, RPP1, RPS10A, RPS13, RPS14B, RPS17B, RPS19A,
RPS20, RPS22A, RPS3, RPS30A, RPS4A, RPS5, RPS6A, RPS7A, RPS8A, RRD1, RRG8, RRP12, RRP4, RRP45, RRP5, RSA1, RSC1, RSM22, RSM24, RSM7, RTN1, RUP1, SAC3, SAD1, SAM2,
SAW1, SCJ1, SCP1, SCP160, SCW4, SCY1, SDS23, SEC17, SEC21, SEC23, SEC27, SEC3, SEC5, SEC63, SEC7, SEH1, SEM1, SEN1, SEN2, SEN54, SER1, SET6, SFB2, SFI1, SGF73,
SHP1, SIR1, SIW14, SIZ1, SKG3, SKI2, SKI3, SKI7, SKS1, SKT5, SLU7, SLX4, SLX8, SMC1, SMC5, SMC6, SMY1, SNF8, SNP1, SNU66, SNX41, SOK2, SOV1, SPC19, SPC42,
SPE1, SPO22, SPS1, SPT16, SPT5, SRB4, SRC1, SSB1, SSB2, SSC1, SSD1, SSE1, SSK22, SSN8, SSQ1, SST2, STB1, STH1, STI1, STM1, STU1, SUI1, SUP45, SWC3, SWC4,
SWC7, SWD2, SWD3, SWE1, SWT1, SYC1, TAE1, TAH1, TAM41, TAO3, TBS1, TEC1, TEF1, TEF4, TFB3, TFC4, TGL2, TGL5, THO2, TIF1, TIF4631, TIF4632, TIM11, TMA46, TOF1,
TOM1, TOP1, TOP2, TOR1, TOR2, TRL1, TRM1, TRM12, TRR2, TRS120, TRS130, TRZ1, TSC11, TTI1, TUB3, UBC7, UBP10, UBP9, UBR2, UBX5, UFD4, UNG1, URA10, URA2, URA3,
URB2, USO1, UTP10, UTP18, UTP20, UTP22, UTP23, UTP8, VAR1, VIP1, VMA1, VPS27, VPS3, VPS33, VPS35, VPS4, VPS45, VPS55, VPS60, VPS74, VTH1, WSS1, XRN1, YAP1, YAP3,
YBP2, YCS4, YEL1, YHP1, YIA6, YLH47, YMR1, YNG1, YPK9, YPP1, YPT1, YPT6, YRA1, YRB2, YSP2, YSP3, YTP1, ZUO1, ZWF1
